# GOCC_GLIAL_CELL_PROJECTION

Organism: Mus musculus
Source: MSigDB 2026.2.Mm, GO cellular component

glial cell projection

Members (44):
App, Slc12a2, Grm5, Fmr1, Cnga3, Grm2, Itgb1, Tslp, Pink1, Aqp4, Slc2a13, Adcy10, Mt3, Syt4, Hepacam, Sirt2, Kcnk2, Nfasc, Slc1a2, Akr1b1, Adgrg1, Clcn2, Ezr, Slc4a8, Fyn,
Slc7a11, Cntf, Eif2s1, Gfap, Atp1b2, Abca7, Scn7a, Lgals3, Crb1, Grm3, Tmem50a, Mlc1, Glul, Slc17a8, Gjb2, Dmd, Slc1a1, Kcnj10, Mapt

Exact source: GO:0097386
